# regulation of lipopolysaccharide-mediated signaling pathway

Organism: Homo sapiens
Source: Gene Ontology annotations
Aspect: biological process
Evidence codes: IDA direct assay; IMP mutant phenotype; TAS traceable author statement

Any process that modulates the frequency, rate or extent of signaling in response to detection of lipopolysaccharide.

Genes annotated directly (4):
- CX3CL1 (C-X3-C motif chemokine ligand 1): involved in, IDA (occurs in microglial cell) PMID:10652441
- CD36 (CD36 molecule (CD36 blood group)): involved in, TAS PMID:29111364
- CD55 (CD55 molecule (Cromer blood group)): involved in, IDA PMID:12731067
- TRIM5 (tripartite motif containing 5): involved in, IMP PMID:21512573

Further genes annotated to more specific terms (28):
- ACOD1 (aconitate decarboxylase 1)
- BMP6 (bone morphogenetic protein 6)
- CACTIN (cactin, spliceosome C complex subunit)
- CARD16 (caspase recruitment domain family member 16)
- CARD8 (caspase recruitment domain family member 8)
- CD14 (CD14 molecule)
- CD180 (CD180 molecule)
- DEFB114 (defensin beta 114)
- DEFB118 (defensin beta 118)
- IL37 (interleukin 37)
- LACRT (lacritin)
- LILRA2 (leukocyte immunoglobulin like receptor A2)
- LTF (lactotransferrin)
- LY86 (lymphocyte antigen 86)
- LY96 (lymphocyte antigen 96)
- MIF (macrophage migration inhibitory factor)
- NFKBIL1 (NFKB inhibitor like 1)
- PRKCA (protein kinase C alpha)
- PTPN11 (protein tyrosine phosphatase non-receptor type 11)
- PTPN6 (protein tyrosine phosphatase non-receptor type 6)
- SASH1 (SAM and SH3 domain containing 1)
- SCIMP (SLP adaptor and CSK interacting membrane protein)
- SIGIRR (single Ig and TIR domain containing)
- SIRPA (signal regulatory protein alpha)
- SMAD3 (SMAD family member 3)
- TNFAIP3 (TNF alpha induced protein 3)
- TRAF6 (TNF receptor associated factor 6)
- TRIB1 (tribbles pseudokinase 1)

Identifier: GO:0031664
Synonyms: regulation of lipopolysaccharide-mediated signalling pathway; regulation of LPS-mediated signaling pathway
Parent terms: is a regulation of response to biotic stimulus; is a regulation of signal transduction; is a regulation of response to external stimulus
Regulates: regulates lipopolysaccharide-mediated signaling pathway
Child terms with annotated genes: negative regulation of lipopolysaccharide-mediated signaling pathway (17); positive regulation of lipopolysaccharide-mediated signaling pathway (11)
